neonatal period electroclinical syndrome
Homo sapiens, Rat Genome Database disease ontology annotations

An electroclinical syndrome with onset in the neonatal period less than 44 weeks of gestational age.

Identifier: DOID:0050702
Parent terms: is a electroclinical syndrome
Child terms with annotated genes: early infantile epileptic encephalopathy (172); benign neonatal seizures (21); benign familial neonatal epilepsy (5); early myoclonic encephalopathy (11)
Evidence codes: ISO sequence orthology

Genes annotated directly (1):
- ATF2 (activating transcription factor 2): ISO from OMIA PMID:18074159

Further genes annotated to more specific terms (194):
SCN2A, ARHGEF9, GRIN2D, NEUROD2, SYNJ1, LHX2, CSMD1, TERT, TMEM250, NR4A2, WWOX, GNAO1, CLCN3, ATP1A2, CDK19, GOT2, MOCS1, TCF7L2, SHANK2, IRF3, DPP6, DNM1, CNOT3, SCAF4, PIGQ,
NPHP3-ACAD11, BRSK2, SCN1A-AS1, GAD1, DENND5A, PIGP, UGP2, SMC1A, CHD8, WDFY3, SLC1A2, ARV1, SLC25A12, ANK2, SSX1, MDH2, SCN8A, EPB41L1, SNAP25, PHGDH, SASH1, NSUN6, MDH1, NSD1, UGDH,
SNX27, NIPBL, XPO1, PARS2, CNTN2, GABRB1, RHOBTB2, LOC113839516, PLCB1, SPTAN1, PNKP, PIGB, STXBP1, MECP2, WDR47, YY1, SLC12A5, CELF2, KCNQ2, SYNGAP1, IL6ST, JMJD1C-AS1, ALDH1B1, HNRNPU, PNPLA8,
PIGA, SCN1B, MED27, CUL3, DMXL2, PACS2, KCNT2, AP2M1, EEF1A2, CHD1, GRIN2B, MBD5, NCKAP1, FGF12, CDH1, TRNT1, SCN1A, SLC35A2, EP300, PPP2R1A, GNAO1-AS1, CHD2, ISLR2, ALDH7A1, GIGYF1,
PTPN4, YWHAG, CACNA1C, SZT2, TRAK1, KIT, ATP1A3, NRXN2, CYFIP2, ALG13, FRRS1L, ATP6V1A, FGF13, SMAP1, KCND2, GABRG2, CNPY3, KCNA2, ALG10, CDKL5, NRXN1, TAF1C, SLC13A5, DIAPH1, CACNG2,
NUDT2, YTHDF3, ZNF292, RNF13, UBA5, NTRK2, SCN9A, GUF1, GLS, SLC25A22, CHAMP1, CACNA1F, DYRK1A, LONP1, KANSL1, GLDC, BAX, CACNA1E, DIRAS1, PURA, TBC1D24, KCNB1, SCN3A, PCDH19, GRIN2A,
DOCK7, DEPDC5, GABRA2, CFAP96, CAD, KCNT1, KCNQ3, ADAM22, PNPO, SIK1, OPA1, REPS2, PHACTR1, CTNND2, HCN1, CTR9, ST3GAL3, NPRL3, DALRD3, GABRB3, POLG, GABRA5, UFSP2, AARS1, CSDE1,
NEXMIF, NUSAP1, CUX2, CACNA1A, LOC109610631, CPLX1, ZP2, ACTL6B, HECW2, GABBR2, AP3B2, NECAP1, GABRA1, SHANK1, ITPA, JMJD1C, ARX, CNOT1, ANK3
